Msh2 (mutS homolog 2)
Mus musculus, ChIP-Atlas target genes

Method: ChIP-seq peaks within 1 kb of the transcription start site, averaged over public experiments; at most 1,000 genes are listed

Genes ranked by mean peak score (135):
Msh2, Gm3667, Sfi1, Sspn, Gm2237, Gm13287, Gm13285, Gm3739, Gm13275, Gm13290, Gm13289, 2610042L04Rik, Tcte3, Dynlt2a2, Dynlt2a3, Gm13272, Ermardl2, H2bc7, H2ac7, Gm13276, Ermardl1, Pbk, Fut8, Ermard, Wiz,
Gm3752, H4f16, H3c4, Dhx8, Smarca5, Hibch, Ints4, Cenpu, Mtf2, Med4, Snrpd3, Nudt15, Gucd1, Zfp958, Coxfa4l3, Txnl4b, Dhx38, Kmt2a, Dennd6b, Xkr6, Tmem242, Ncbp3, Mtg1, Top3b, Chmp7,
Polr1has, Polr1h, Fut10, Ccng2, Mrps33, Gm13279, Gm13278, Pih1d2, Nkapd1, Gtf2f2, Tfpt, Prpf31, Nvl, Ints10, Fitm2, Copg1, Ylpm1, Tmed4, Frg1, Dux, Slc9a1, Atg101, Mrps18c, Helq, Clasp1,
Cipc, Calm3, Mrpl22, Smg7, Rint1, Cltc, Nol12, Ddx20, Acsf3, Zfp142, Bcs1l, Mnd1, Wdfy2, Rrs1, Kdm3a, Pet117, Kat14, BC107364, C87436, Nle1, Snrpb, Rabggta, Mrpl12, Btbd8, Nsfl1c,
Nat10, Rad51ap1, Ferry3, Clpb, Arl2, Ap1g1, Snrnp70, Ndufa6, H3c15, H3c14, Erdr1x, Nme6, Polr3b, Phf10, Mettl25, Ccdc59, Mrps28, Eapp, Ap5s1, Psma1, Tbrg1, Rmnd1, Dcph1, Dgat1, Snrnp200,
1810024B03Rik, Mis18bp1, 9930012K11Rik, Timm44, Camk1d, Tcea2, Ndufs7, Sgpl1, Slc6a16, Atp6v1h
